# hindbrain neural keel

Organism: Danio rerio
Source: Alliance of Genome Resources curated wild-type expression
Aspect: zebrafish anatomy

Portion of posterior neural keel that gives rise to the hindbrain neural rod.

Genes expressed here (107):
- appb (amyloid beta precursor protein b): (Gastrula:Bud, RNA in situ) PMID:26994945
- ascl1a (achaete-scute family bHLH transcription factor 1a): (Segmentation:5-9 somites, RNA in situ) PMID:7813774
- atoh1a (atonal bHLH transcription factor 1a): (Segmentation:1-4 somites, RNA in situ) PMID:18191121
- auts2a (activator of transcription and developmental regulator AUTS2 a): (Segmentation:1-4 somites, RNA in situ) PMID:28626003
- auts2b (activator of transcription and developmental regulator AUTS2 b): (Segmentation:1-4 somites, RNA in situ) PMID:28626003
- bckdk (branched chain keto acid dehydrogenase kinase): (Segmentation:5-9 somites, RNA in situ)
- boc (BOC cell adhesion associated, oncogene regulated): (Gastrula:Bud, RNA in situ) PMID:21115611; (Segmentation:5-9 somites, RNA in situ) PMID:15776441
- cdx4 (caudal type homeobox 4): (Gastrula:Bud, RNA in situ) PMID:19341460
- col4a5 (collagen type IV alpha 5 chain): (Segmentation:10-13 somites, RNA in situ); (Segmentation:5-9 somites, RNA in situ); 1 more
- crabp2a (cellular retinoic acid binding protein 2, a): (Gastrula:Bud, RNA in situ) PMID:22619388; (Segmentation:1-4 somites, RNA in situ) PMID:22619388
- dbx1a (developing brain homeobox 1a): (Segmentation:1-4 somites, RNA in situ) PMID:7907015; (Segmentation:5-9 somites, RNA in situ) PMID:7907015
- dtnba (dystrobrevin, beta a): (Segmentation:10-13 somites, RNA in situ); (Segmentation:5-9 somites, RNA in situ); 1 more
- efna2a (ephrin A2a): (Segmentation:5-9 somites, RNA in situ)
- egr1 (early growth response 1): (Segmentation:5-9 somites, RNA in situ)
- egr2b (early growth response 2b): (Segmentation:1-4 somites, RNA in situ) PMID:24892953; (Segmentation:1-4 somites, RNA in situ) PMID:25371059; 6 more
- enc3 (ectodermal-neural cortex 3): (Segmentation:5-9 somites, RNA in situ)
- epha7 (eph receptor A7): (Gastrula:Bud, RNA in situ) PMID:8806819
- etv4 (ETS variant transcription factor 4): (Segmentation:5-9 somites, RNA in situ) PMID:29544468
- etv5b (ETS variant transcription factor 5b): (Segmentation:5-9 somites, RNA in situ) PMID:29544468
- exd1 (exonuclease 3'-5' domain containing 1): (Segmentation:5-9 somites, RNA in situ); (Segmentation:10-13 somites, RNA in situ); 1 more
- fgf3 (fibroblast growth factor 3): (Segmentation:5-9 somites, RNA in situ) PMID:15708563
- fgf8a (fibroblast growth factor 8a): (Segmentation:1-4 somites, RNA in situ) PMID:9609821; (Gastrula:Bud, RNA in situ) PMID:9609821; 1 more
- foxa2 (forkhead box A2): (Segmentation:5-9 somites, RNA in situ) PMID:7687227
- foxd3 (forkhead box D3): (Segmentation:1-4 somites, RNA in situ) PMID:17471504
- fzd7b (frizzled class receptor 7b): (Segmentation:5-9 somites, RNA in situ)
- gbx1 (gastrulation brain homeobox 1): (Segmentation:5-9 somites, RNA in situ)
- grapa (GRB2 related adaptor protein a): (Segmentation:10-13 somites, RNA in situ); (Segmentation:1-4 somites, RNA in situ); 1 more
- her4.1 (hairy-related 4, tandem duplicate 1): (Segmentation:5-9 somites, RNA in situ) PMID:17134690; (Gastrula:Bud, RNA in situ) PMID:40228713
- her5 (hairy-related 5): (Segmentation:1-4 somites, RNA in situ) PMID:21586122
- her8a (hairy-related 8a): (Segmentation:1-4 somites, RNA in situ) PMID:21541299; (Gastrula:Bud, RNA in situ) PMID:21586122; 4 more
- hes3 (hes family bHLH transcription factor 3): (Segmentation:1-4 somites, RNA in situ) PMID:21586122
- hnf1ba (HNF1 homeobox Ba): (Gastrula:Bud, RNA in situ) PMID:18945197
- hoxa4a (homeobox A4a): (Segmentation:1-4 somites, RNA in situ) PMID:9425135; (Segmentation:5-9 somites, RNA in situ) PMID:9425135
- hoxb1a (homeobox B1a): (Segmentation:1-4 somites, RNA in situ) PMID:9425135; (Gastrula:Bud, RNA in situ) PMID:19341460; 3 more
- hoxb1b (homeobox B1b): (Gastrula:Bud, RNA in situ) PMID:19341460
- hoxb2a (homeobox B2a): (Segmentation:1-4 somites, RNA in situ) PMID:9425135
- hoxb3a (homeobox B3a): (Segmentation:1-4 somites, RNA in situ) PMID:9425135; (Segmentation:5-9 somites, RNA in situ) PMID:9425135
- hoxb4a (homeobox B4a): (Segmentation:1-4 somites, RNA in situ) PMID:9425135; (Segmentation:5-9 somites, RNA in situ) PMID:9425135
- hoxd3a (homeobox D3a): (Segmentation:1-4 somites, RNA in situ) PMID:9425135
- hs6st1a (heparan sulfate 6-O-sulfotransferase 1a): (Segmentation:5-9 somites, RNA in situ) PMID:17075883
- hs6st1b (heparan sulfate 6-O-sulfotransferase 1b): (Segmentation:5-9 somites, RNA in situ) PMID:17075883
- hs6st2 (heparan sulfate 6-O-sulfotransferase 2): (Segmentation:5-9 somites, RNA in situ) PMID:17075883
- id:ibd3350 (id:ibd3350): (Segmentation:5-9 somites, RNA in situ)
- ier2b (immediate early response 2b): (Segmentation:1-4 somites, RNA in situ) PMID:23922899
- irx1b (iroquois homeobox 1b): (Segmentation:5-9 somites, RNA in situ) PMID:16217788
- jag2b (jagged canonical Notch ligand 2b): (Segmentation:5-9 somites, RNA in situ); (Segmentation:1-4 somites, RNA in situ); 1 more
- lmo4la (LIM domain only 4-like a): (Segmentation:5-9 somites, RNA in situ) PMID:14516683; (Gastrula:Bud, RNA in situ) PMID:14516683
- lmx1ba (LIM homeobox transcription factor 1, beta a): (Segmentation:5-9 somites, RNA in situ) PMID:15944182
- lmx1bb (LIM homeobox transcription factor 1, beta b): (Segmentation:5-9 somites, RNA in situ) PMID:15944182
- lratb.1 (lecithin retinol acyltransferase b, tandem duplicate 1): (Segmentation:5-9 somites, RNA in situ) PMID:17098734
- lrrn1 (leucine rich repeat neuronal 1): (Segmentation:5-9 somites, RNA in situ); (Segmentation:1-4 somites, RNA in situ); 1 more
- lrrtm1 (leucine rich repeat transmembrane neuronal 1): (Segmentation:5-9 somites, RNA in situ); (Segmentation:1-4 somites, RNA in situ); 1 more
- mafba (MAF bZIP transcription factor Ba): (Gastrula:Bud, RNA in situ) PMID:19341460; (Segmentation:1-4 somites, RNA in situ) PMID:20463883
- mdkb (midkine b): (Gastrula:Bud, RNA in situ) PMID:11133157
- meis1b (Meis homeobox 1 b): (Segmentation:1-4 somites, RNA in situ) PMID:20809932
- meis3 (myeloid ecotropic viral integration site 3): (Segmentation:10-13 somites, RNA in situ) PMID:11684652
- mn1b (MN1 proto-oncogene, transcriptional regulator b): (Segmentation:5-9 somites, RNA in situ); (Segmentation:10-13 somites, RNA in situ); 1 more
- msx3 (muscle segment homeobox 3): (Segmentation:5-9 somites, RNA in situ) PMID:10415343; (Segmentation:10-13 somites, RNA in situ) PMID:10415343
- nav2b (neuron navigator 2b): (Segmentation:10-13 somites, RNA in situ); (Segmentation:1-4 somites, RNA in situ); 1 more
- neo1a (neogenin 1a): (Segmentation:5-9 somites, RNA in situ) PMID:31399534; (Segmentation:1-4 somites, RNA in situ) PMID:31399534
- neurod4 (neuronal differentiation 4): (Segmentation:5-9 somites, RNA in situ)
- neurog1 (neurogenin 1): (Segmentation:5-9 somites, RNA in situ) PMID:15175248; (Segmentation:1-4 somites, RNA in situ) PMID:21586122
- nkd1 (NKD inhibitor of WNT signaling pathway 1): (Segmentation:1-4 somites, RNA in situ) PMID:17689523
- nr2f1a (nuclear receptor subfamily 2, group F, member 1a): (Segmentation:1-4 somites, RNA in situ) PMID:22836912; (Segmentation:5-9 somites, RNA in situ) PMID:22836912
- nr2f2 (nuclear receptor subfamily 2, group F, member 2): (Segmentation:5-9 somites, RNA in situ) PMID:22836912
- nr2f5 (nuclear receptor subfamily 2, group F, member 5): (Segmentation:5-9 somites, RNA in situ) PMID:22836912
- nrbf2b (nuclear receptor binding factor 2b): (Segmentation:5-9 somites, RNA in situ); (Segmentation:10-13 somites, RNA in situ); 1 more
- olig3 (oligodendrocyte transcription factor 3): (Gastrula:Bud, RNA in situ) PMID:19425111; (Segmentation:5-9 somites, RNA in situ) PMID:19425111; 1 more
- pax2a (paired box 2a): (Segmentation:5-9 somites, RNA in situ) PMID:18248235
- pax5 (paired box 5): (Segmentation:5-9 somites, RNA in situ) PMID:9671580
- pax6a (paired box 6a): (Segmentation:1-4 somites, RNA in situ) PMID:12947416; (Segmentation:1-4 somites, RNA in situ) PMID:10529416; 1 more
- pcdh19 (protocadherin 19): (Segmentation:5-9 somites, RNA in situ) PMID:19757381
- podxl (podocalyxin-like): (Segmentation:10-13 somites, RNA in situ); (Segmentation:1-4 somites, RNA in situ); 1 more
- pou5f3 (POU domain, class 5, transcription factor 3): (Gastrula:Bud, RNA in situ) PMID:7669688
- prdm12b (PR domain containing 12b): (Gastrula:Bud, RNA in situ) PMID:24631215
- ptges3a (prostaglandin E synthase 3a (cytosolic)): (Segmentation:5-9 somites, RNA in situ)
- raraa (retinoic acid receptor, alpha a): (Segmentation:10-13 somites, RNA in situ); (Segmentation:1-4 somites, RNA in situ); 2 more
- rarab (retinoic acid receptor, alpha b): (Segmentation:10-13 somites, RNA in situ); (Segmentation:5-9 somites, RNA in situ); 3 more
- rgma (repulsive guidance molecule BMP co-receptor a): (Segmentation:1-4 somites, RNA in situ) PMID:31399534; (Segmentation:5-9 somites, RNA in situ) PMID:31399534
- rhbdl3 (rhomboid, veinlet-like 3 (Drosophila)): (Segmentation:1-4 somites, RNA in situ); (Segmentation:5-9 somites, RNA in situ); 1 more
- rnd1b (Rho family GTPase 1b): (Segmentation:1-4 somites, RNA in situ) PMID:23922899
- sb:cb81 (sb:cb81): (Segmentation:1-4 somites, RNA in situ) PMID:23922899
- scube2 (signal peptide, CUB domain, EGF-like 2): (Segmentation:5-9 somites, RNA in situ) PMID:15660164
- sfrp1a (secreted frizzled-related protein 1a): (Segmentation:5-9 somites, RNA in situ) PMID:16545988
- sfrp5 (secreted frizzled-related protein 5): (Segmentation:1-4 somites, RNA in situ) PMID:19258008
- snai1b (snail family zinc finger 1b): (Segmentation:5-9 somites, RNA in situ) PMID:16344459
- sox11a (SRY-box transcription factor 11a): (Segmentation:5-9 somites, RNA in situ)
- sox19a (SRY-box transcription factor 19a): (Segmentation:5-9 somites, RNA in situ) PMID:21586122
- sox19b (SRY-box transcription factor 19b): (Segmentation:5-9 somites, RNA in situ) PMID:21586122
- sox2 (SRY-box transcription factor 2): (Gastrula:Bud, RNA in situ) PMID:31520602; (Segmentation:5-9 somites, RNA in situ) PMID:21586122; 1 more
- sox3 (SRY-box transcription factor 3): (Gastrula:Bud, RNA in situ) PMID:31520602; (Segmentation:5-9 somites, RNA in situ) PMID:21586122
- sox9a (SRY-box transcription factor 9a): (Segmentation:1-4 somites, RNA in situ) PMID:19132125
- sox9b (SRY-box transcription factor 9b): (Segmentation:1-4 somites, RNA in situ) PMID:19132125
- spry1 (sprouty homolog 1, antagonist of FGF signaling (Drosophila)): (Gastrula:Bud, RNA in situ) PMID:21177344; (Segmentation:1-4 somites, RNA in situ) PMID:18729221
- spry2 (sprouty RTK signaling antagonist 2): (Gastrula:Bud, RNA in situ) PMID:21177344
- spry4 (sprouty homolog 4 (Drosophila)): (Gastrula:Bud, RNA in situ) PMID:21177344
- tcf12 (transcription factor 12): (Segmentation:1-4 somites, RNA in situ) PMID:31188878
- tfap2b (transcription factor AP-2 beta): (Segmentation:5-9 somites, RNA in situ) PMID:15944192
- tshz3b (teashirt zinc finger homeobox 3b): (Gastrula:Bud, RNA in situ) PMID:20108322; (Segmentation:1-4 somites, RNA in situ) PMID:21714061; 1 more
- uacab (uveal autoantigen with coiled-coil domains and ankyrin repeats b): (Segmentation:10-13 somites, RNA in situ); (Segmentation:1-4 somites, RNA in situ); 1 more
- uncx (UNC homeobox): (Segmentation:5-9 somites, RNA in situ) PMID:31193955
- uncx4.1 (Unc4.1 homeobox (C. elegans)): (Segmentation:1-4 somites, RNA in situ) PMID:31193955
- wnt3a (wingless-type MMTV integration site family, member 3A): (Segmentation:1-4 somites, RNA in situ) PMID:15147762
- wnt4 (wingless-type MMTV integration site family, member 4): (Segmentation:5-9 somites, RNA in situ) PMID:8541205; (Segmentation:1-4 somites, RNA in situ) PMID:8541205
- wnt7ab (wingless-type MMTV integration site family, member 7Ab): (Gastrula:Bud, RNA in situ) PMID:21300182; (Segmentation:5-9 somites, RNA in situ) PMID:21300182
- zbtb16a (zinc finger and BTB domain containing 16a): (Segmentation:1-4 somites, RNA in situ) PMID:20080956
- zbtb16b (zinc finger and BTB domain containing 16b): (Segmentation:1-4 somites, RNA in situ) PMID:20080956

Further genes annotated to more specific terms (52):
- ackr3b (atypical chemokine receptor 3b)
- ascl1b (achaete-scute family bHLH transcription factor 1b)
- cers2a (ceramide synthase 2a)
- chrd (chordin)
- crabp2b (cellular retinoic acid binding protein 2, b)
- cxcl12a (C-X-C motif chemokine ligand 12a)
- cyp26b1 (cytochrome P450 family 26 subfamily B member 1)
- cyp26c1 (cytochrome P450 family 26 subfamily C member 1)
- dla (deltaA)
- dusp2 (dual specificity phosphatase 2)
- dusp6 (dual specificity phosphatase 6)
- ebf2 (EBF transcription factor 2)
- efnb2a (ephrin B2a)
- egr2a (early growth response 2a)
- epha4a (eph receptor A4a)
- fbrsl1 (fibrosin like 1)
- fgfr1a (fibroblast growth factor receptor 1a)
- fgfr2 (fibroblast growth factor receptor 2)
- fscn1a (fascin actin-bundling protein 1a)
- gbx2 (gastrulation brain homeobox 2)
- gsx1 (GS homeobox 1)
- hes1 (hes family bHLH transcription factor 1)
- hgfb (hepatocyte growth factor b)
- hoxa2b (homeobox A2b)
- hoxa3a (homeobox A3a)
- hoxd4a (homeobox D4a)
- id2a (inhibitor of DNA binding 2a)
- irx1a (iroquois homeobox 1a)
- irx3a (iroquois homeobox 3a)
- irx3b (iroquois homeobox 3b)
- irx4a (iroquois homeobox 4a)
- irx4b (iroquois homeobox 4b)
- irx7 (iroquois homeobox 7)
- klhl25 (kelch like family member 25)
- meis2a (Meis homeobox 2a)
- met (MET proto-oncogene, receptor tyrosine kinase)
- mych (myelocytomatosis oncogene homolog)
- myo15aa (myosin XVAa)
- notum1a (notum, palmitoleoyl-protein carboxylesterase a)
- otpb (orthopedia homeobox b)
- pax3a (paired box 3a)
- pax3b (paired box 3b)
- pou3f1 (POU class 3 homeobox 1)
- ppp1r14ab (protein phosphatase 1, regulatory (inhibitor) subunit 14Ab)
- prox2 (prospero homeobox 2)
- rarga (retinoic acid receptor gamma a)
- sall1a (spalt-like transcription factor 1a)
- sema3d (sema domain, immunoglobulin domain (Ig), short basic domain, secreted, (semaphorin) 3D)
- slc16a2 (solute carrier family 16 member 2)
- sox11b (SRY-box transcription factor 11b)
- tshz3a (teashirt zinc finger homeobox 3a)
- znf703 (zinc finger protein 703)

Identifier: ZFA:0007029
Parent terms: is a anatomical entity; is a portion of tissue; part of posterior neural keel
Child terms with annotated genes: presumptive rhombomere 1 (27); presumptive rhombomere 2 (31); presumptive rhombomere 7 (13); presumptive rhombomere 6 (21); presumptive rhombomere 5 (34); presumptive rhombomere 4 (51); presumptive rhombomere 3 (39); presumptive rhombomere 8 (10)
